# TC71

Organism: Homo sapiens
Source: Harmonizome dataset CCLE Cell Line Gene CNV Profiles
Set type: cell line
Association: gene-cell line associations by copy number variation of gene across cell lines
Measurement: copy number variation by microarray

High copy number (249):
PDE6A SPAG1 SNTB1 TAF2 ENPP2 MTBP DSCC1 MRPL13 RNF139 TYW2 USP30-AS1 SVOP DAO ALKBH2 USP30 UNG SSH1 FER1L6-AS1 USP17L8 FER1L6 MARCHF1 COL14A1 TMEM65 TATDN1 TNFRSF11B
LRP1B MTSS1 NDUFB9 DEPTOR LOC100288748 ENY2 NUDCD1 PLEKHF2 INTS8 LINC01298 NDUFAF6 TP53INP1 CCNE2 MIR3150A MIR3150B TRHR FAM66E ESRP1 OPRM1 RSPO2 SYBU SCAF8 CFAP418 IPCEF1 KCNV1
TMEM183A KLHL17 PLEKHN1 HES4 PERM1 ISG15 CLDN20 TFB1M DPY19L4 NEGR1 SART3 ISCU CMKLR1 FICD WSCD2 LOC100130417 EIF3E CNKSR3 KANSL1-AS1 NOC2L EBAG9 SELPLG TMEM119 NOX3 TMEM242
EMC2 CSMD3 RNF19A PABPC1 PKHD1L1 SLEAR SAMD11 ZNF705B LINC00602 LINC00473 ANKRD46 RPS6KA2-IT1 MIR1913 TBXT YWHAZ LINC00861 C6orf118 MIR4471 PDE10A GTF2H5 MYCT1 VIP IYD AGRN TIAM2
ABRA TMEM74 ZBTB2 AFDN-DT KANSL1 PRR18 SFT2D1 MIR3939 LOC100289495 MPC1 RNASET2 SERAC1 DCPH1 CEP43 SNX31 ANGPT1 SOD2 CCR6 DACT2 ZNF706 NACA4P WTAP DYNLT1 GPR31 MTRF1L
FBXO5 RGS17 PPP1R14C MIR3692 LINC01558 RSPH3 TAGAP SYNJ2-IT1 TCP1 SNORA29 MRPL18 SNORA20 LOC100129518 ACAT2 AKAP12 TULP4 ZFPM2 SNX9 RMND1 ULBP2 RAET1E-AS1 RAET1K ULBP1 RAET1E RAET1G
RAET1L ULBP3 MIR4466 OSTCP1 SMOC2 LINC02901 SYNE1 MIR3918 FNDC1 MAS1 SLC22A2 LPAL2 PNLDC1 AIRN SYNJ2 LOC729603 IGF2R SLC22A3 SLC22A1 TCP10L2 KATNA1 ZC3H12D SUMO4 PPIL4 THBS2
PLG CCDC170 DKFZp451B082 PACRG-AS1 CAHM LRP11 C21orf58 PCNT YBEY ARID1B NUP43 MIR1208 TTLL2 UNC93A EZR TBP PDCD2 PSMB1 SYTL3 TCP10L3 MTHFD1L OXR1 LOC100128176 LINC00242 C6orf120
DYNLT2 PHF10 LINC00574 ERMARD WDR27 MCM3AP-AS1 LSS MCM3AP QKI TMEM50A LOC154449 DLL1 UST MIR4644 TAB2 PCMT1 GINM1 MAP3K4 AGPAT4-IT1 AGPAT4 TMEM181 FAM120B PACRG CHCHD7 LATS1
MOS GRHL2 LRATD2 H2BW2 MIR1207 NSMCE2 SNORD54 RPS20 FRMD1 HGC6.3 MIR1206 SLCO5A1 SDR16C5 ZNF572 LINC00964 SQLE VIRMA AFDN TMEM68 KIF25 SASH1 MIR1205 SAMD5 SULF1

Low copy number (742):
LINC02145 IQSEC2 KDM5C NAPA-AS1 KPTN EMP3 CABP5 PLA2G4C TMEM143 ODAD1 NAPA SYNGR4 KDELR1 SELENOW ZNF114 SLC8A2 TPRX1 ZNF541 SNORD23 NOP53 CARD8-AS1 OAS1 OAS2 LHX5 SDSL
CFAP73 SLC8B1 SDS DDX54 RITA1 DRC10 TPCN1 AFF2 H2BC1 H2AC1 ELSPBP1 CRX EHD2 BICRA SNAR-C4 SNAR-C3 OAS3 DTX1 RPH3A PTPN11 PLBD2 TNNI1 HLA-DQB1 UNC80 TBX5-AS1
TBX5 ICE2 AFG2A SULT2A1 BSPH1 CARD8 FBXO7 RHEX GRIN2A MMP23B SLC35E2B SRRM4 GRIN2D RASAL1 MMP23A SLC12A1 DYTN PHETA1 ARRDC4 NOS1 FBXO21 CACNA1C KCTD10 SH2B3 MAPKAPK5-AS1
ALDH2 DOCK1 FAM169BP FOXN4 GIT2 MMAB UBE3B MYL2 VHRT CCDC158 CUX2 MAPKAPK5 CDK11A CDK11B SLC35E2A ANKRD13A C12orf76 IFT81 VPS29 GPN3 FAM216A ATP2A2 TCTN1 ARPC3 RAD9B
ANAPC7 HVCN1 MVK FAM222A-AS1 FAM222A TCHP PPP1CC MIR4497 HLA-DRB6 ARHGAP6 LIG1 SNAR-A13 SNAR-C5 SNAR-A2 SNAR-C2 SNAR-C1 SNAR-A1 SNAR-A12 ACAD10 PPTC7 PALM2AKAP2 GLTP TRPV4 CCDC63 HIGD1B
C1QL1 HEXIM2 HEXIM1 LOC339166 BRAP SPATA8 OR4F17 ADAM11 GJC1 EFTUD2 KIF18B GFAP DNAAF19 ACBD4 SOST DUSP3 CFAP97D1 DHX8 ETV4 TANC1 MIEN1 MIR4728 TCAP PNMT STARD3
PGAP3 CD300LG NEUROD2 PPP1R1B MPP3 DCAKD NMT1 MEOX1 MIR2117 ARL4D PSMD9 GRB7 NAGS TMEM101 FAM215A MPP2 PPY LINC00923 SEMA6D NOS2 ITGA2B DBF4B ZPBP2 CDK12 GSDMB
LYRM9 PYY2 PPY2P SLC13A2 PIGS SPAG5 RSKR SPAG5-AS1 ALDOC UNC119 FOXN1 LINC01089 SETD1B HPD LSM12 PYY HDAC5 G6PC3 ASB16 ASB16-AS1 HROB TMUB2 ATXN7L3 UBTF LGALS9
CCDC43 MEIOC WSB1 MIR4522 IKZF3 KRTAP9-9 ORMDL3 TMEM120B RHOF NLK KRT18P55 TMEM97 TNFAIP1 IFT20 SARM1 SLC46A1 MIR4723 VTN VMA12 SEBOX TLCD1 SNORD42A SNORD4B NEK8 TRAF4
ADARB1 PSG2 NBR1 TMEM106A CCDC200 KRTAP16-1 KRTAP17-1 CFAP251 FAM171A2 SLC25A39 RUNDC3A GRN GRM5-AS1 SLC4A1 STAC2 RPL19 CACNB1 ARL5C KRT38 LOC100505782 KRT31 KRT34 MED1 POLDIP2 FZD2
GPATCH8 KRTAP4-3 KRTAP4-1 KRTAP4-6 KRTAP4-5 KRTAP4-4 KRTAP4-9 KRTAP4-2 KRT10-AS1 KRT39 KRT23 KRT12 KRT20 KRT28 KRT10 KRTAP3-1 KRTAP3-3 KRTAP3-2 KRT40 KRTAP1-5 KRTAP9-2 KRTAP9-4 MYO1H KRT26 KRT25
KRT27 SMARCE1 KRT222 GJD3 IGFBP4 KRT37 LRRC3C GSDMA CSF3 PSMD3 MIR451A MIR144 MIR451B ERAL1 MIR4732 SUPT6H SNORD42B RAB34 SNORD4A PROCA1 RPL23A SDF2 BLTP2 EPB41L4A-AS1 SNORA13
STARD4 TSLP G6PC1 RPL27 RND2 VAT1 PTGES3L-AARSD1 AARSD1 IFI35 PTGES3L NBR2 GAST EIF1 LRRC37A11P FBXO47 PLXDC1 KRT33A EPB41L4A-AS2 KRT35 KRT32 KRT36 KRT42P KRT17 KRT16 KRT19
KRT13 KRT15 LINC00910 RBM19 HAP1 TBC1D3P5 KRTAP9-1 KRTAP4-12 KRTAP4-8 KRTAP1-3 GPR179 MRPL45 KRTAP4-7 TNS4 CCR7 NR1D1 CACNA1C-IT3 CACNA1C-AS4 JUP FKBP10 P3H4 ODAD4 DHRS13 FLOT2 PHF12
NREP-AS1 LINC00671 AOC4P RUNDC1 LASP1NB LOC100131347 NT5C3B KLHL10 KLHL11 MIR4727 SPMAP1 SNORA21 CWC25 PIP4K2B KRTAP9-8 APBA1 TICAM2 TMED7-TICAM2 TMED7 ATG12 CDO1 KRT14 KRT9 CNTD1 WNK4
COA3 VPS25 RAMP2 RAMP2-AS1 BECN1 AOC2 AOC3 PSME3 FBXL20 GRAMD2B RPL6 ACACB MIR4726 MIR4734 PCGF2 MLLT6 CISD3 PSMB3 ARL14EPL EPOP SOCS7 LOC100507424 RHNO1 CACNA1C-AS1 TULP3
ITFG2 FKBP4 NRIP2 LOC283440 FAM90A1 RARA CDC6 PLCD3 KRT24 THRA TOP2A RAPGEFL1 MED24 LINC00992 CNP NKIRAS2 DNAJC7 ZNF385C CRYBA1 PIPOX MYO18A FAM222B GHDC NREP CAMK4
ACLY RPL23 CCDC112 TRIM36 PGGT1B FAM86FP FEM1C ZNF705A AP3S1 LINC00974 FAM170A FOXM1 SNCAIP SNCAIP-AS3 FAM66C ALDH7A1 PHAX LVRN KRTAP4-11 TMEM132C CORO6 ABHD15 GIT1 TP53I13 WIPF2
WDR36 MSL1 CASC3 LOC100505841 SPSB2 GAPDH IFFO1 C12orf57 ATN1 MRPL51 SCARNA10 NCAPD2 HSPB9 KAT2A VAMP1 DHX58 SRFBP1 LOX CD27 MIR141 PTPN6 CD27-AS1 MIR200C TAPBPL DSTNP2
RPL13P5 SCARNA12 PHB2 ENO2 EMG1 SEZ6 HCRT KCNH4 STAT5B RAB5C YTHDC2 TSSK1B SLC15A5 OR51B5 GLI3 PRRC1 C5orf63 SPMIP10 HS6ST3 SEMA6A CEP120 TYR ANKRD13B CDKN2A-AS1 ZNF474
ING4 ACRBP TPI1 LPAR5 SCARNA11 NOP2 CHD4 HSD17B1 NAGLU CCR10 TUBG2 PLEKHH3 CNTNAP1 PSMC3IP COASY MLX TUBG1 NANOGNB NANOG EZH1 C1RL-AS1 CLSTN3 RBP5 C1RL CD163
C1R LPCAT3 C1S TNFRSF1A PLEKHG6 DPPA3 GDF3 APOBEC1 SCNN1A LRRC23 NUFIP2 LAG3 PTMS PIANP CAVIN1 MLF2 SNX2 C3AR1 FOXJ2 POU5F1P3 CLEC4A NECAP1 KRTAP9-3 DCP2 LOC440434
HECTD4 FTMT FBN2 CTXN3 MARCHF3 SLC12A2-DT SLC12A2 PEX5 ACSM4 PRDM6 PPIC CD4 SRCIN1 CLEC4C BLMH SLC6A4 NSRP1 MIR3184 MIR423 ZNF384 GPR162 P3H3 GNB3 MIR5010 RETREG3
STAT3 KRT33B LASP1 MIR4523 GOSR1 DTWD2 DUSP14 C17orf78 TBC1D29P NOX4 KCNN2 CD163L1 CLEC6A KSR2 CDCA3 USP5 HSD17B4 CSNK1G3 KSR1 KRTAP1-1 ARHGAP23 TMIGD1 TMEM98 CCL23 CCL16
CCL15 CCL18 CCL3 ATP6V0A1 CD9 LTBR STAT5A COPS7A SETBP1 CPD NLE1 RAD51D FNDC8 PEX12 SNORD7 SLFN12L SLFN14 DDX52 HNF1B YWHAEP7 KCNA5 ATXN2 SLC35G3 UNC45B LHX1
CLEC4E CLEC4D AICDA MFAP5 SH3GL1P2 KCNA1 TIGAR EPB41L4A STXBP5 PARP11 PRMT8 CCL8 CCL11 CCL2 HEATR9 LYZL6 CCL5 CCL14 CCL15-CCL14 ZNF830 LIG3 CCT6B RFFL RAD51L3-RFFL TMEM132E-DT
PRR16 SYNRG EFCAB5 MIR2909 CRLF3 MEGF10 SLC2A3 LINC00987 PZP2P PZP SNX24 LINC00937 CLEC2D FGF23 GALNT8 KCNA6 NDUFA9 FERRY3 RAD51AP1 DYRK4 FGF6 RIMKLB SPACA3 CCL7 AA06
RDM1 STARD4-AS1 AP2B1 C17orf75 MIR632 CLEC2A CLEC9A CLEC12B CLEC12A KLRF2 KLRF1 CLEC2B PHC1 M6PR A2M-AS1 SLFN5 TMEM132E MIR548AA2 MIR548D2 GAS2L2 MMP28 PGBDF RASL10B TAF15 AATF
NAV2 CDK5R1 PSMD11 LRRC37BP1 LMNB1 CD69 TAOK1 SLFN11 LOC374443 AKAP3 ANKRD11 RHOT1 ARGFXP2 ZNF207 CLEC1B LINC00612 NTF3 MYO1D CLECL1 A2M MRM1 DHRS11 ZNF608 KLRB1 BRCA1
LINC00940 DCP1B SSH2 A2ML1 CDKN2A CCL13 CCL1 SLFN12 CCL4 GGNBP2 CRACR2A PIGW TEAD4 ZNHIT3 KLRG1 DMXL1 TSPAN9
